Organism: Mus musculus
Source: TFLink, small-scale evidence

Targets (3):
- Mycn (Mycn proto-oncogene, bHLH transcription factor): inferred by curator [TRRUST]; PMID 29087512, 17951258
- Smad2 (SMAD family member 2): inferred by curator [TRRUST]; PMID 29087512, 12244575
- Bmal1 (basic helix-loop-helix ARNT like 1): inferred by curator [TRRUST]; PMID 20070857, 29087512

Transcription factor: Klf10 (Kruppel-like transcription factor 10)
